Set: unsaturated fatty acid biosynthetic process (GO:0006636)
Species: Caenorhabditis elegans
Database: WormEnrichr library Coexpression Predicted GO Biological Process 2018
Set type: genes predicted for the term from their co-expression with genes already linked to it

Genes (200):
aagr-1, aagr-2, abhd-3.1, abhd-3.2, abt-4, acl-12, acl-7, acox-1.1, acox-1.4, acs-1, acs-2, adh-1, adt-2, aex-1, alh-8, amt-1, apy-1, aqp-1, asm-2, asp-1, asp-2, asp-3, asp-4, asp-5, asp-6,
B0303.11, bas-1, bcat-1, bckd-1B, bre-3, C01B10.3, C18B2.5, C26B9.5, C31H5.6, C49C3.9, cat-4, catp-7, cept-1, cgt-2, clec-218, clec-7, cnnm-2, col-42, cpl-1, cpna-1, cpr-1, cpr-4, cpr-6, cpt-2, cpt-5,
cpz-2, csq-1, ctl-2, ctsa-1.1, cyp-33C3, cyp-33C7, cyp-34A5, cyp-34A8, cyp-34A9, cyp-35A2, D2030.2, dach-1, dhcr-24, dhs-28, ech-7, elo-1, elo-2, elo-5, elo-6, endu-2, erm-1, F11F1.1, F19C7.2, F26A3.4, F32H5.1,
F35C8.5, F35F10.1, F43C11.7, F56F10.1, fat-1, fat-2, fat-3, fat-4, fat-5, fat-6, fce-1, fshr-1, ftn-1, gba-1, gba-4, gcp-2.1, glc-1, gob-1, gpd-2, gpd-3, gpdh-2, gta-1, gtl-1, hacl-1, hizr-1,
hlh-11, hpd-1, hpo-8, inx-16, itr-1, K07E3.4, K08D8.5, K12H4.7, kcc-2, kgb-2, klf-1, ldp-1, lgmn-1, lipl-5, lon-1, ltah-1.2, lys-1, lys-2, lys-7, mdh-1, mlc-2, msi-1, mxl-3, nas-5, nhr-80,
nkb-3, nlp-40, nrf-5, nspg-6, nstp-2, oatr-1, oaz-1, osm-11, pbo-4, pck-2, pcp-1, pgp-11, pgp-3, pitr-1, pmt-1, pmt-2, pod-2, ppm-2, prel-3, pyk-2, R07E3.1, R09F10.1, R11F4.1, rack-1, rme-1,
rpl-14, rpl-22, rpl-24, rpl-6, rpl-7, rpl-9, rps-14, rps-20, rps-3, rps-4, rps-8, sek-4, slc-17.6, sma-10, sma-4, smf-3, smp-2, spl-1, spl-3, spp-1, spp-5, sptl-1, srdh-1, strt-10, sulp-2,
sulp-7, swt-1, swt-6, T02G5.7, T25B9.9, thn-2, tmem-135, tpi-1, trak-1, ttm-2, unc-27, upb-1, vha-16, vha-6, Y105C5A.24, Y32F6A.4, Y32F6A.5, Y40H7A.10, Y47G6A.5, Y51A2D.13, Y51B9A.9, Y70G10A.3, Y7A5A.1, zipt-2.1, ZK550.6
